Compound: Tesmilifene
Species: Homo sapiens
Database: DSigDB
Evidence: ChEMBL activity

Targets (2):
- CYP2C19 (cytochrome P450 family 2 subfamily C member 19): AC50 15848.9 nM; Potency 15848.9 nM
- CYP2C9 (cytochrome P450 family 2 subfamily C member 9): AC50 15848.9 nM; Potency 15848.9 nM
